ABCA7 (Homo sapiens): relations recorded in MSigDB transcription factor motif sets

ABCA7 has its expression controlled by MAFG; NFE2L1; PCBP1.